Organism: Mus musculus
Source: Gene Ontology annotations
Aspect: biological process
Evidence codes: IDA direct assay; IMP mutant phenotype; ISO sequence orthology

Genes annotated directly (5):
- Acta2 (actin alpha 2, smooth muscle, aorta): acts upstream of or within, IMP PMID:11053242
- Comp (cartilage oligomeric matrix protein): acts upstream of or within, IMP PMID:27498005
- Myl9 (myosin, light polypeptide 9, regulatory): involved in, IDA PMID:41791372
- Rap1gds1 (RAP1, GTP-GDP dissociation stimulator 1): involved in, ISO
- Slc8a1 (solute carrier family 8 (sodium/calcium exchanger), member 1): involved in, IMP (occurs in aorta smooth muscle tissue) PMID:10967099

Further genes annotated to more specific terms (15):
- Agt (angiotensinogen)
- Bbs2 (Bardet-Biedl syndrome 2)
- Cacna1g (calcium channel, voltage-dependent, T type, alpha 1G subunit)
- Cd38 (CD38 antigen)
- Edn1 (endothelin 1)
- Edn2 (endothelin 2)
- Edn3 (endothelin 3)
- Ednra (endothelin receptor type A)
- Ednrb (endothelin receptor type B)
- Fam3a (FAM3 metabolism regulating signaling molecule A)
- Grip2 (glutamate receptor interacting protein 2)
- Htr2a (5-hydroxytryptamine (serotonin) receptor 2A)
- Mkks (McKusick-Kaufman syndrome)
- Scnn1b (sodium channel, nonvoltage-gated 1 beta)
- Smpd3 (sphingomyelin phosphodiesterase 3, neutral)

GO term: vascular associated smooth muscle contraction
A process, occurring in the vascular tissue, whereby actin/myosin complex activity generates force through ATP hydrolysis resulting in a change in smooth muscle geometry. This process is always coupled to chemo-mechanical energy conversion.
Identifier: GO:0014829
Synonyms: vascular smooth muscle contraction
Parent terms: is a smooth muscle contraction; is a vasoconstriction
Child terms with annotated genes: artery smooth muscle contraction (13); vein smooth muscle contraction (4)
